Relations of Homo sapiens CTAGE7P in curated interaction databases, through Pathway Commons

CTAGE7P interacts with CTAGE6 (BioGRID) [PMID 33961781]; GOLGB1 (BioGRID) [PMID 33961781]; MIA2 (BioGRID) [PMID 33961781]; MIA3 (BioGRID) [PMID 33961781]; TMEM63A (BioGRID) [PMID 33961781].